laminin-211 trimer
Sus scrofa, Gene Ontology annotations

A laminin complex composed of alpha2, beta1 and gamma1 polypeptide chains.

Identifier: GO:0005607
Synonyms: laminin-2 complex; laminin-211 complex
Parent terms: is a laminin trimer
Aspect: cellular component
Evidence codes: IEA electronic annotation

Genes annotated directly (3):
- LAMA2 (laminin subunit alpha 2): part of, IEA
- LAMC1 (laminin subunit gamma 1): part of, IEA
- LAMB1 (laminin subunit beta 1): part of, IEA
